Organism: Homo sapiens
Source: GeneSigDB
Tissue: Breast
Study organism: Human
Platform: affy_U133Plus2
Source paper: PMID 18338247, SuppTable51

Genes (11):
AC004945.2, ARSD, CFAP58, DOK4, HBA1, LINC03011, OR2H2, SPTLC3, ST6GALNAC1, THADA, TOM1L1

Signature: Breast_Harvell08_14genes
Supplemental Table 5.  Genes uniquely regulated by TAM
